Disease: pigment dispersion syndrome
Species: Homo sapiens
Database: Alliance of Genome Resources disease annotations
Description: An eye disease characterized by slit-like depigmented areas of the iris with up to 50% of patients going on to develop glaucoma.
Identifier: DOID:0060680
Synonyms: glaucoma-related pigment dispersion syndrome; GPDS1; PDS; pigment-dispersion type glaucoma
Parent terms: is a open-angle glaucoma; is a syndrome
Evidence codes: IEA electronic annotation

Associated genes (2):
- COL18A1 (collagen type XVIII alpha 1 chain): implicated via orthology, IEA based on Col18a1 (Mmu)
- GPNMB (glycoprotein nmb): implicated via orthology, IEA based on Gpnmb (Mmu)
